Organism: Homo sapiens
Source: Gene Ontology annotations
Aspect: biological process
Evidence codes: IDA direct assay; IEA electronic annotation; ISS sequence or structural similarity; NAS non-traceable author statement

Genes annotated directly (5):
- PLXNA3 (plexin A3): involved in, ISS; IEA
- P2RX7 (purinergic receptor P2X 7): involved in, ISS
- PFDN2 (prefoldin subunit 2): involved in, IDA PMID:16876117
- SORBS3 (sorbin and SH3 domain containing 3): involved in, NAS PMID:9885244
- KATNBL1 (katanin regulatory subunit B1 like 1): involved in, IDA PMID:26929214

Genes annotated directly: involved in, IEA (5):
EVL, FCHSD1, FCHSD2, FER, FES

Further genes annotated to more specific terms (165):
ABI2, ABL1, ACTN2, AKAP9, ALOX15, AMOT, ANKRD53, APOA1, ARF6, ARHGEF10, ARHGEF10L, ARHGEF15, ARL2, AURKB, BAG4, BAIAP2, BAIAP2L1, BAIAP2L2, BIN1, BMP10, BRK1, C15orf62, CARMIL1, CARMIL2, CAV3,
CCDC15, CCDC88A, CCL11, CCL21, CCL24, CCL26, CCN2, CCR7, CD47, CDC42, CDC42EP1, CDC42EP2, CDC42EP3, CDC42EP4, CDC42EP5, CDK5R1, CDK5RAP2, CEP120, CEP295, CFL1, CFL2, CKAP5, CLASP1, CLIP1, CPAP,
CRACD, CSF3, CTTN, CX3CL1, CYFIP1, DCTN1, DRG1, DYNC1H1, EDN1, EPHA1, F2RL1, FERMT2, FHOD1, FHOD3, FLNA, GIT1, GPR65, GPSM2, GSN, HCK, HSPA1A, HSPA1B, ITGB1BP1, KATNB1, LIMA1,
LIMCH1, LIMK1, LMOD1, LMOD2, LPAR1, MAP1B, MAPK15, MAPRE1, MAPT, MECP2, MIR1-1, MTSS1, MYLK3, MYOC, NAV3, NCK1, NCK2, NCKAP1, NCKAP1L, NES, NF2, NRP1, NUMA1, NUP62, OCLN,
PAK1, PDE4DIP, PDXP, PFN1, PFN2, PFN3, PLEK, PLK4, POC1B, PPM1E, PPM1F, PPP1R35, PRKCE, PRKD1, PROX1, PSRC1, PTK2B, PXN, PYCARD, RAC1, RAPGEF3, RGCC, RHOA, RHOC, ROCK2,
RPS3, S100A10, SASS6, SCIN, SDC4, SEMA5A, SERPINF2, SFRP1, SH3PXD2B, SKA1, SLAIN1, SLAIN2, SMAD3, SNX9, SPAG5, SPAST, STIL, STMN2, SWAP70, SYNPO, SYNPO2, SYNPO2L, TAC1, TACR1, TENM1,
TESK1, TGFB3, TGFBR1, TOGARAM1, TPM1, TRPV4, VASP, VIL1, VPS4B, WASF1, WASF2, WASF3, WASHC2C, WHAMM, WNT4

GO term: positive regulation of cytoskeleton organization
Any process that activates or increases the frequency, rate or extent of the formation, arrangement of constituent parts, or disassembly of cytoskeletal structures.
Identifier: GO:0051495
Synonyms: positive regulation of cytoskeleton organisation; up regulation of cytoskeleton organization; up-regulation of cytoskeleton organization; upregulation of cytoskeleton organization
Parent terms: is a positive regulation of organelle organization; is a regulation of cytoskeleton organization
Regulates: positively regulates cytoskeleton organization
Child terms with annotated genes: positive regulation of actin filament depolymerization (12); positive regulation of actin filament polymerization (43); positive regulation of intermediate filament depolymerization (1); positive regulation of microtubule polymerization or depolymerization (35); positive regulation of actin filament bundle assembly (62); positive regulation of centriole replication (11); positive regulation of actin nucleation (11); positive regulation of sarcomere organization (6); positive regulation of spindle assembly (8)
